positive regulation of blood vessel endothelial cell migration
Homo sapiens, Harmonizome dataset GO Biological Process Annotations

Any process that activates or increases the frequency, rate or extent of the migration of the endothelial cells of blood vessels. (Gene Ontology, GO_0043536)

Link: http://amigo.geneontology.org/amigo/term/GO:0043536
Set type: biological process
Association: gene-biological process associations from curated gene annotations
Measurement: association by literature curation

Genes (22):
AKT1, AMOTL1, ANGPT1, ANGPT4, CIB1, FGF2, FOXC2, HDAC7, HDAC9, HSPB1, MAPK14, PDGFB, PLCG1, PRKCA, PRKD1, PRKD2, PTGS2, SRPX2, TGFB1, THBS1, VEGFA, VEGFC
